# autosomal recessive neurodevelopmental disorder with or without hyperkinetic movements and seizures

Organism: Caenorhabditis elegans
Source: Alliance of Genome Resources disease annotations
Evidence codes: IEA electronic annotation

An autosomal recessive intellectual developmental disorder characterized by severely delayed psychomotor development, severely impaired intellectual development, and involuntary movements, including stereotypic movements, spasticity, and dystonia that has material basis in homozygous mutation in the GRIN1 gene on chromosome 9q34.

Associated genes (1):
- nmr-1 (LITAF domain-containing protein): implicated via orthology, IEA based on GRIN1 (Hsa)

Identifier: DOID:0070739
Synonyms: autosomal recessive neurodevelopmental disorder with or without hyperkinetic movements and seizures; NDHMSR; Neurodevelopmental Disorder with or without Hyperkinetic Movements and Seizures, Autosomal Recessive
Parent terms: is a autosomal recessive intellectual developmental disorder
